Organism: Rattus norvegicus
Source: Gene Ontology annotations
Aspect: biological process
Evidence codes: IBA biological aspect of ancestor; IDA direct assay; IEA electronic annotation; IMP mutant phenotype; ISO sequence orthology; ISS sequence or structural similarity

Genes annotated directly (8):
- Lrrc8d (leucine rich repeat containing 8 VRAC subunit D): involved in, IMP PMID:28833202; ISS; ISO
- Slc36a1 (solute carrier family 36 member 1): involved in, IEA; ISO
- Slc6a6 (solute carrier family 6 member 6): acts upstream of or within, ISO | involved in, IMP PMID:1435737; IDA (has target start location external side of plasma membrane; has target end location cytoplasmic side of plasma membrane) PMID:18501699; IBA; ISO
- Slc6a13 (solute carrier family 6 member 13): involved in, IMP (part of hepatocyte; has target start location external side of plasma membrane; has target end location cytoplasmic side of plasma membrane) PMID:22678999; IEA; ISO
- Slc16a6 (solute carrier family 16, member 6): involved in, IEA
- Slc6a11 (solute carrier family 6 member 11): involved in, IEA
- Lrrc8a (leucine rich repeat containing 8 VRAC subunit A): involved in, IMP PMID:28833202
- Lrrc8c (leucine rich repeat containing 8 VRAC subunit C): involved in, IMP PMID:28833202

GO term: taurine transmembrane transport
The directed movement of taurine into, out of or within a cell, or between cells, by means of some agent such as a transporter or pore.
Identifier: GO:0015734
Parent terms: is a alkanesulfonate transmembrane transport; is a nitrogen compound transport
